Organism: Homo sapiens
Source: Enrichr library Rummagene signatures
Set type: gene sets mined from supplementary tables of open-access papers
Resource: https://rummagene.com/

Labelled down (215):
MERTK, CREB3L4, TTC38, SCPEP1, CFTR, LRRC15, TP53INP1, ZC3H18, EEIG1, CIDEB, ST3GAL5, TGIF1, GPR153, PIK3IP1, YPEL3, CFL1, PSMB7, VWA1, PIGC, NR1D2, OCIAD2, MYOCD, GTF2B, SLC2A2, ANKRD13B,
NEK9, NEGR1, GNG2, CTSF, CRLF1, PPP1R3C, EIF4EBP3, ATP2B2, SLC22A16, MGAT4B, KIFC3, PGGHG, SCTR, CSRNP2, FBXO45, HAO2, CDK19, PRXL2C, MYO1B, SOCS2, CYP8B1, ORMDL1, DCAKD, ACSL5, THAP1,
ARHGAP36, CTSD, ACMSD, MEIS2, ENPP6, PDZD8, CDO1, AQP1, NKX3-2, DPP7, SMIM18, SLC30A8, MTNR1A, DNAJC27, SESN3, ADO, PPP1R9A, FAM234B, ABCG5, DHRS3, IFT38, NAPEPLD, PDLIM4, SH3BP5, DIO1,
CLIP3, ARHGEF10, DKK2, AMT, FZD4, TPBG, CTSL, GPAT4, UCHL1, ACAA1, NPL, SLC26A3, KAT8, HVCN1, HOGA1, NUDT15, DDX42, MAOA, FAM20A, N4BP2, SLC39A4, HPSE, TMEM86B, GLYCTK, PGAM2,
AGMO, ATG13, DHCR7, EDIL3, ATOSA, NIT2, SMOC1, CEBPD, ELOVL5, CLDN15, CTSV, SSPN, SLC25A11, GOPC, BOK, TNRC18, LGALS2, FABP1, DDAH2, LMOD1, DHRSX, SLC30A1, GPX3, APOA1, GUCA2B,
LRAT, MAB21L2, ASPHD2, BOC, PPARGC1A, FAM167B, HSPB8, CWC27, RBP2, MAB21L1, SLAIN2, ADGRA2, TOR2A, TMEM165, P2RY4, CTBS, CD36, SOX7, FXN, GFRA2, NRN1, GATA6, MYLK, GALC, C2CD4A,
MLXIPL, SQSTM1, KLF15, MAPK13, PKDCC, BTC, GPR180, ZMYND11, OSR2, FAM13B, FRA10AC1, ADAMTSL5, DHRS7, IZUMO1R, CTNNB1, SLC2A9, FRZB, GASK1B, KLHL24, EML1, TAGLN3, RNF166, CYP51A1, ANKRD50, BRCA2,
DDIT4L, CYB5R2, MCAT, PLEKHM3, FGL2, AQP8, ZBTB26, NOA1, FABP7, HHIP, MT-ND6, GABARAPL2, NCK1, HMX2, ALDOB, CCDC120, LIN7B, FAM13A, GDPD3, CCDC28B, DCXR, RPS6KL1, CPVL, SORD, RNF157,
NTSR1, LGMN, EEPD1, PITX1, XYLB, KANK1, HSPG2, DGAT2, GAMT, CYP4V2, WWOX, GATM, CA4, RSAD2, ABCG8

Gene set: PMC4591011-pone.0138799.s010.xlsx-Sheet1-Genes Down Regulated In SF Intestine
Study: PMC4591011
